RPL30
Homo sapiens, Harmonizome dataset NURSA Protein-Protein Interactions

ribosomal protein L30. Ribosomes, the organelles that catalyze protein synthesis, consist of a small 40S subunit and a large 60S subunit. Together these subunits are composed of 4 RNA species and approximately 80 structurally distinct proteins. This gene encodes a ribosomal protein that is a component of the 60S subunit. The protein belongs to the L30E family of ribosomal proteins. It is located in the cytoplasm. This gene is co-transcribed with the U72 small nucleolar RNA gene, which is located in its fourth intron. As is typical for genes encoding ribosomal proteins, there are multiple processed pseudogenes of this gene dispersed through the genome. [provided by RefSeq, Jul 2008] (NCBI Entrez Gene Database, 6156)

Link: http://www.ncbi.nlm.nih.gov/gene/6156
Set type: interacting protein
Association: protein-protein associations by co-occurrence of proteins in complexes recovered using IP-MS
Measurement: protein complex by immuno-precipitation followed by mass spectrometry

Genes (1):
RPL23
